Organism: Homo sapiens
Source: DSigDB
Evidence: ChEMBL activity

Targets (2):
- EHMT2 (euchromatic histone lysine methyltransferase 2): Potency 8912.5 nM
- MAPT (microtubule associated protein tau): Potency 15848.9 nM; Potency 17782.8 nM

Compound: 3,3'-Diindolylmethane
